Organism: Rattus norvegicus
Source: Rat Genome Database disease ontology annotations
Evidence codes: ISO sequence orthology

Genes annotated directly (1):
- Was (WASP actin nucleation promoting factor): ISO from ClinVar

Disease: X-Linked Thrombocytopenia, Intermittent
Identifier: DOID:9005525
Parent terms: is a X-linked monogenic disease; is a thrombocytopenia
